Gene set: malformation
Species: Homo sapiens
Database: Harmonizome dataset GeneRIF Biological Term Annotations
Set type: biological term
Association: gene-biological term associations from literature-supported statements describing functions of genes
Measurement: association by literature curation

Genes (117):
RELN, VIM, GSTP1, TBC1D24, NFIA, ZIC5, EML4, VEGFA, FHL1, CCM2, PDGFA, SIX3, ZPLD1, FOXC1, WT1, KCNH2, TUBB3, WNT5A, SLC2A1, NGB, ABCA12, CKAP4, RASA1, CDH1, PDGFRB,
AKT3, PAFAH1B1, PIGP, FOXI1, IL1B, FANCB, FBXW4, TGFBR2, MKI67, ACVR1, PAX6, LHX1, RUNX1, SOX2, HOXD13, CHRM3, MMP9, PIK3R2, ENG, VSX2, HNF1B, TUBA1A, KCNJ10, GSC, OFD1,
BDNF, TUBB2B, GJB2, SLC26A4, GLMN, COL3A1, SMAD6, PDGFB, COL1A1, THBS1, GATA4, EGFR, FABP7, SALL1, STAT3, STAT1, FIG4, OTX2, SALL4, DLX5, ITGB1, MTR, KRAS, FBN1, ZIC1,
SHC1, TP53, PAX2, STK26, ZIC4, SUFU, MMP3, VPS13B, AR, HSPG2, CASK, CFC1, MTRR, LTBP2, CST3, TP63, TBX6, ZEB2, STAMBP, MTHFR, ZIC2, PIK3CA, GLI3, TGIF1, IL6,
ITGA3, TEK, TFAP2A, PDCD10, EP300, NOS2, IL17A, IHH, KRIT1, HEG1, AQP4, ITGA2, BTRC, WNT10B, MASP1, DYNC1I1, CREB1
